# sickle

Organism: Homo sapiens
Source: Harmonizome dataset GeneRIF Biological Term Annotations
Set type: biological term
Association: gene-biological term associations from literature-supported statements describing functions of genes
Measurement: association by literature curation

Genes (113):
ACE, ACKR1, ADAMTS13, ADORA2A, ADORA2B, AKT2, ALK, ALPL, ANXA2, ANXA5, APOE, AQP8, ARG1, ARG2, AVP, BCAM, BCL11A, BDNF, BMP6, CCL5, CD1A, CD1B, CD1C, CD36, CD47,
CD81, CRP, CSF2, EDN1, EGR1, F10, F2, F5, FGF23, G6PC1, G6PD, GCH1, GOLGB1, GSTM1, GSTP1, GSTT1, HAMP, HBA1, HBA2, HBB, HBFQTL2, HBS1L, HLA-DQB1, HLA-DRB1, HLA-E,
HLA-G, HMGB1, HMOX1, HP, HPFH2, ICAM1, ICAM4, IFNG, IGF1, IGF1R, IGFBP3, IL1A, IL1B, ITGA4, ITGAV, ITGB1, ITGB3, KCNN4, KL, KLF2, LAMA5, MAPK1, MAPK3, MAPK8, MBL2,
MIR15A, MIR16-1, MPO, MTHFR, MYB, NEWENTRY, NOS3, NOX1, NPPB, PDE4A, PDE9A, PDGFA, PGF, PRKCA, PRMT5, PROZ, RAP1A, RELA, RHCE, SELE, SELL, SELP, SERPINE1, SLC16A1, SLC40A1,
SOD2, TFRC, THBS1, TLR4, TNF, TNFRSF1A, TNFSF11, UGT1A, UGT1A1, UGT2B7, VCAM1, VCL, VEGFA
